# increased circulating adrenocorticotropin level

Organism: Mus musculus
Source: Mouse Genome Informatics, Mammalian Phenotype annotations of single-gene genotypes

elevated concentration in the blood of the pituitary hormone that stimulates the secretion of adrenal cortical steroids and induces growth of the adrenal cortex

Genes whose perturbation gives this phenotype (13):
- Cort (cortistatin): Cort<tm1Ldl>/Cort<tm1Ldl> PMID:21971153
- Cyp11b1 (cytochrome P450, family 11, subfamily b, polypeptide 1): Cyp11b1<tm1Chjk>/Cyp11b1<tm1Chjk> PMID:19029289
- Tlr2 (toll-like receptor 2): Tlr2<tm1Kir>/Tlr2<tm1Kir> PMID:15546996
- Cnr1 (cannabinoid receptor 1): Cnr1<tm1Map>/Cnr1<tm1Map> PMID:15078564
- Sstr2 (somatostatin receptor 2): Sstr2<tm1Rgs>/Sstr2<tm1Rgs> PMID:11029646
- Cyp11a1 (cytochrome P450, family 11, subfamily a, polypeptide 1): Cyp11a1<tm1Bcc>/Cyp11a1<tm1Bcc> PMID:12145347; Cyp11a1<tm1.1Bcc>/Cyp11a1<tm1.1Bcc> PMID:22962254
- Ucn2 (urocortin 2): Ucn2<tm1Pbl>/Ucn2<tm1Pbl> PMID:16707802
- Grid2 (glutamate receptor, ionotropic, delta 2): Grid2<Lc>/Grid2<+> PMID:9387853
- Mc2r (melanocortin 2 receptor): Mc2r<tm1Dchi>/Mc2r<tm1Dchi> PMID:17989225
- Agtr2 (angiotensin II receptor, type 2): Agtr2<tm1Tin>/Y PMID:12218346; Agtr2<tm1Tin>/Agtr2<tm1Tin> PMID:12218346
- Ntrk2 (neurotrophic tyrosine kinase, receptor, type 2): Ntrk2<tm1Mini>/Ntrk2<+> PMID:24619096
- Nr3c1 (nuclear receptor subfamily 3, group C, member 1): Nr3c1<tm1Gsc>/Nr3c1<tm1Gsc> PMID:7628695
- Drd2 (dopamine receptor D2): Drd2<tm1Ebo>/Drd2<tm1Ebo> PMID:9717839

Identifier: MP:0001748
Parent terms: is a increased circulating pituitary hormone level; is a increased adrenocorticotropin level
